# positive regulation of fibroblast migration (GO:0010763)

Organism: Mus musculus
Source: miEAA, GO Annotations indirect mature

microRNAs (81):
- mmu-let-7b-5p
- mmu-let-7e-5p
- mmu-miR-101a-3p
- mmu-miR-1192
- mmu-miR-124-3p
- mmu-miR-130b-3p
- mmu-miR-136-5p
- mmu-miR-143-3p
- mmu-miR-143-5p
- mmu-miR-145a-5p
- mmu-miR-148a-3p
- mmu-miR-148b-3p
- mmu-miR-149-5p
- mmu-miR-150-5p
- mmu-miR-152-3p
- mmu-miR-155-5p
- mmu-miR-181b-5p
- mmu-miR-182-5p
- mmu-miR-185-5p
- mmu-miR-188-5p
- mmu-miR-1894-5p
- mmu-miR-1904
- mmu-miR-1942
- mmu-miR-1960
- mmu-miR-199a-3p
- mmu-miR-19b-3p
- mmu-miR-2136
- mmu-miR-214-3p
- mmu-miR-218-5p
- mmu-miR-223-3p
- mmu-miR-24-3p
- mmu-miR-26a-5p
- mmu-miR-297b-3p
- mmu-miR-29b-1-5p
- mmu-miR-29b-2-5p
- mmu-miR-3065-5p
- mmu-miR-3071-5p
- mmu-miR-3098-3p
- mmu-miR-30e-5p
- mmu-miR-31-5p
- mmu-miR-324-3p
- mmu-miR-329-3p
- mmu-miR-342-5p
- mmu-miR-344d-3p
- mmu-miR-344e-3p
- mmu-miR-3473a
- mmu-miR-34b-5p
- mmu-miR-362-3p
- mmu-miR-362-5p
- mmu-miR-410-3p
- mmu-miR-425-5p
- mmu-miR-466a-3p
- mmu-miR-466d-3p
- mmu-miR-466d-5p
- mmu-miR-466e-3p
- mmu-miR-466f-3p
- mmu-miR-466i-5p
- mmu-miR-466k
- mmu-miR-466l-5p
- mmu-miR-466n-3p
- mmu-miR-467f
- mmu-miR-467g
- mmu-miR-495-3p
- mmu-miR-5104
- mmu-miR-544-3p
- mmu-miR-568
- mmu-miR-669a-5p
- mmu-miR-669f-3p
- mmu-miR-669f-5p
- mmu-miR-669l-5p
- mmu-miR-669m-3p
- mmu-miR-669p-5p
- mmu-miR-677-5p
- mmu-miR-690
- mmu-miR-709
- mmu-miR-712-5p
- mmu-miR-714
- mmu-miR-741-3p
- mmu-miR-764-5p
- mmu-miR-7a-5p
- mmu-miR-882
